Organism: Homo sapiens
Source: Gene Ontology annotations
Aspect: cellular component
Evidence codes: IBA biological aspect of ancestor; IDA direct assay; IEA electronic annotation; TAS traceable author statement

Genes annotated directly (5):
- DHX29 (DExH-box helicase 29): part of, IDA PMID:23706745
- EIF1: part of, IDA PMID:9732867; IBA
- EIF1AX: part of, TAS PMID:29987188; IDA PMID:9732867
- EIF1B: part of, IBA
- EIF3H: part of, IBA; IEA

Genes annotated directly: part of, IEA (13):
EIF3M, EIF3I, EIF3E, EIF3J, EIF3K, EIF3B, EIF3C, EIF3F, EIF3A, EIF3CL, EIF3D, EIF3G, EIF3L

GO term: eukaryotic 43S preinitiation complex
A protein complex composed of the 40S ribosomal subunit plus eIF1, eIF1A, eIF3, eIF5, and eIF2-GTP-bound methionyl-initiator methionine tRNA.
Identifier: GO:0016282
Synonyms: eukaryotic 43S pre-initiation complex
Parent terms: is a cytosolic translation preinitiation complex
